Gene set: f2alpha
Species: Homo sapiens
Database: Harmonizome dataset GeneRIF Biological Term Annotations
Set type: biological term
Association: gene-biological term associations from literature-supported statements describing functions of genes
Measurement: association by literature curation

Genes (7):
PRKCE, PTGES, PTGFR, PTGS1, PTGS2, SCGB1A1, SLCO2A1
